Disease: bowenoid papulosis
Species: Homo sapiens
Database: Rat Genome Database disease ontology annotations
Description: This disease is characterized by multiple maculopapular lesions that can form brownish plaques anywhere in the anogenital region. It is a rare, highly contagious sexually-transmitted infection associated with HPV-16 or other less frequent HPV subtype.
Identifier: DOID:9002846
Synonyms: BP
Parent terms: is a penile disease; is a vulvar disease; is a squamous cell papilloma of skin; is a Viral Sexually Transmitted Diseases; is a Squamous Intraepithelial Lesions
Evidence codes: IEP expression pattern

Genes annotated directly (2):
- BIRC2 (baculoviral IAP repeat containing 2): IEP PMID:20346172
- BIRC3 (baculoviral IAP repeat containing 3): IEP PMID:20346172
